all-trans-retinyl-palmitate hydrolase, all-trans-retinol forming activity
Sus scrofa, Gene Ontology annotations

Catalysis of the reaction: all-trans-retinyl palmitate + H2O = all-trans-retinol + H+ + palmitate.

Identifier: GO:0047376
Parent terms: is a retinyl-palmitate esterase activity
Aspect: molecular function
Evidence codes: IEA electronic annotation; ISS sequence or structural similarity

Genes annotated directly (2):
- LIPE (lipase E, hormone sensitive type): enables, ISS; IEA
- PNLIP (pancreatic lipase): enables, IEA; ISS
